# Cntn2

Organism: Mus musculus
Source: miEAA, miRTarBase mature

microRNAs (21):
mmu-miR-532-3p, mmu-miR-743b-3p, mmu-miR-34b-5p, mmu-miR-302b-3p, mmu-miR-302d-3p, mmu-miR-150-5p, mmu-miR-5127, mmu-miR-291a-3p, mmu-miR-124-3p, mmu-miR-136-5p, mmu-miR-3085-3p, mmu-miR-129-1-3p, mmu-let-7b-5p, mmu-miR-743a-3p, mmu-miR-295-3p, mmu-miR-302a-3p, mmu-miR-105, mmu-miR-294-3p, mmu-miR-1896, mmu-miR-3064-5p, mmu-miR-129-2-3p
